# sensitive to Zeocin

Organism: Schizosaccharomyces pombe
Source: PomBase single-locus phenotype annotations

A phenotype observed in the vegetative growth phase of the life cycle in which cells show increased sensitivity to Zeocin (phleomycin D1). Cells stop growing (and may die) at a concentration of Zeocin that allows wild type cells to grow.

Genes whose perturbation gives this phenotype (5):
- slx8 (SUMO-targeted ubiquitin-protein ligase E3 Slx8): slx8-R247G (amino_acid_mutation, Not assayed or wild type, cell growth assay) PMID:28552615
- ddb1 (protein Ddb1): ddb1delta (deletion, cell growth assay) PMID:24652833
- alp13 (Clr6 histone deacetylase complex, chromodomain subunit Alp13/Eaf3): alp13delta (deletion, cell growth assay) PMID:39878217
- hip1 (histone chaperone Hip1): hip1delta (deletion, cell growth assay) PMID:39878217
- hhp1 (serine/threonine protein kinase (CK1 family) Hhp1): hhp1delta (deletion, cell growth assay) PMID:20519959

Identifier: FYPO:0005750
Synonyms: hypersensitive to Zeocin; sensitive to phleomycin D1; sensitive to Zeocin during vegetative growth
Parent terms: is a increased sensitivity to chemical during vegetative growth
